microRNA: mmu-miR-107
Species: Mus musculus
Database: miRecords validated targets

Validated targets (1):
- Cav1 (caveolin 1, caveolae protein): PMID 21654750
